Organism: Macaca mulatta
Source: Gene Ontology annotations
Aspect: molecular function
Evidence codes: IBA biological aspect of ancestor

Genes annotated directly (1):
- FTSJ1 (FtsJ RNA 2'-O-methyltransferase 1): enables, IBA

GO term: tRNA (cytidine(34)-2'-O-ribose)-methyltransferase activity
Catalysis of the reaction: cytidine(34) in tRNA + S-adenosyl-L-methionine = 2'-O-methylcytidine(34) in tRNA + H+ + S-adenosyl-L-homocysteine.
Identifier: GO:0141098
Synonyms: tRNA (cytidine 34-2'-O)-methyltransferase activity; tRNA (cytidine(34)-2'-O)-methyltransferase activity
Parent terms: is a tRNA (cytidine) methyltransferase activity
